Gene list: PMC8828848-41598 2022 6001 MOESM3 ESM.xlsx-STRING PPI Stats -Up-Unnamed 1
Species: Homo sapiens
Database: Enrichr library Rummagene signatures
Study: PMC8828848
Set type: gene sets mined from supplementary tables of open-access papers
Resource: https://rummagene.com/

Labelled up (275):
GOLIM4, SETD7, SVEP1, LRRC3, DNM3, TPD52L1, SMTN, PFN2, DYRK3, SCUBE2, LURAP1, RRAD, CD55, EFEMP2, NES, FAM184A, SNAP25, TTC6, TNC, KCNIP4, RUNX1T1, CPED1, CHRM2, ZEB1, SORBS1,
FHL1, DCLK2, GC, HOXA4, PKD2, WDR35, LOX, HOXA2, PARD3B, IGF2, RAI14, EPM2A, PLAT, ITGB1BP2, METTL24, SH3PXD2A, FREM2, AK4, PTGS2, KCNIP1, FN1, SYNM, FXYD1, BTC, MYH11,
DGKB, ZNF503, ETV4, GDNF, ME1, TSHZ3, EHD2, FGFR1, DCBLD2, NAV3, LTF, SLC35F1, MAPK4, TGFB1I1, TMEM45A, BICC1, EBF2, RYR3, CC2D2A, SORBS2, CDNF, FOXF2, ARHGEF10L, PRKAA2, ME3,
PRDM5, ENAH, RILPL1, TUB, PLXNA4, FILIP1, CALD1, PALLD, DENND2A, LIMS2, PPARGC1A, FGF5, DNAH17, PLEKHH2, SLITRK5, KLHL41, PPP1R14C, COL5A1, AMOTL1, SGCZ, CACNA1C, RBM24, NMNAT2, GJC1, POPDC3,
FSTL3, FLNC, JPH2, RGMA, MTURN, GTF2A1L, TKTL1, NACC2, LYPD5, FAT4, DST, SHC2, TPPP3, WWTR1, QPCT, PRKD1, KIF5C, ELN, MANEAL, PRKG1, EFNB3, SH3GL3, ZNF385B, RBPMS, BFSP1,
HSPB8, SLC60A1, AKAP6, WFDC2, CCN4, CSPG4, IGF1, A4GNT, SPARCL1, ITGB3, MSRB3, CACNB2, DDIT4L, MAP1A, ZFPM2, ROBO2, FLRT2, SEMA3C, CAP2, TPM1, DAAM2, SNCAIP, SVIL, SHISA4, WTIP,
DNAJB5, WASF1, ZFHX4, FKBP10, PPP1R12A, FAT3, FOXP2, TEAD1, RIC3, PCOLCE2, PCDH7, CLDN18, TMOD1, KCNAB1, ARHGEF40, KCNB1, EGLN3, DACT3, DTNA, SSPN, FLNA, RGS4, GEM, PRDM6, ZBTB47,
FGF11, CILP, PTGIS, EPHA7, MMP16, LMOD1, ST8SIA2, ITGA5, PRSS22, DUOXA2, CSRP1, ZNF532, ATP1A2, RRAGD, TGFB2, DDR2, ANKRD6, VCL, THBS2, SCN5A, RIMS1, HSPB6, BNC2, SPEG, IRAG1,
LTBP1, VGLL3, CREB5, RRAS, PYGM, MCAM, DACH2, COL6A3, KIRREL1, ARHGEF25, FRZB, SDK2, CERS3, PPP1R12C, DKK3, CRYAB, ZCCHC24, HOXB2, MPDZ, DYNC1I1, KL, PLCB4, SYT12, FMOD, LAMB1,
PRR16, MRGPRF, NCS1, LTBP3, ARHGAP24, CAVIN1, HOXA3, TACR2, COL27A1, TUBB6, RFX2, ARHGEF17, AKAP12, ACTA2, EML1, PDGFD, EMP2, PTPRU, SLC2A4, NPAS3, LRG1, EPHB1, RYR2, PRICKLE1, LOXL4,
KLF15, PPP1R14A, SLC8A1, KCNMA1, SLC18A1, NEXN, ROR2, BCHE, ADAMTSL1, KLHL42, MAP1B, DES, WASF3, PDLIM3, ACTG2, CFL2, SLIT2, RSPO3, PPP1R12B, TGFB3, PDZD2, PGM5, FGF10, ANTXR2, AK4P3
